salivary gland cancer
Xenopus tropicalis, Alliance of Genome Resources disease annotations

An oral cavity cancer that is located in the salivary gland.

Identifier: DOID:8850
Synonyms: cancer of salivary gland; malignant neoplasm of salivary gland; malignant tumor of the salivary gland
Parent terms: is a oral cavity cancer; is a Salivary Gland Neoplasms
Child terms with annotated genes: salivary gland carcinoma (4)
Evidence codes: IEA electronic annotation

Associated genes (1):
- gon4l (gon-4-like): implicated via orthology, IEA based on Gon4l (Mmu)

Further genes annotated to more specific terms (4):
- uchl1 (ubiquitin C-terminal hydrolase L1)
- ptgs1 (prostaglandin-endoperoxide synthase 1)
- kdr (kinase insert domain receptor)
- mtus1 (microtubule associated scaffold protein 1)
